# UCUUGCC

Organism: Rattus norvegicus
Source: miEAA, miRBase Seed family mature

microRNAs (1):
rno-miR-3549
